# mucositis

Organism: Homo sapiens
Source: Harmonizome dataset GeneRIF Biological Term Annotations
Set type: biological term
Association: gene-biological term associations from literature-supported statements describing functions of genes
Measurement: association by literature curation

Genes (18):
FGF7, ELAVL1, H2AX, CALCA, ERCC2, IL10, MTHFR, DCK, NOD2, XRCC1, ABCB1, TOP2A, IL12A, NFKB1, TGFB1, PTGS2, CASP3, RSPO1
